Organism: Escherichia coli K-12
Source: Gene Ontology annotations
Aspect: molecular function
Evidence codes: IBA biological aspect of ancestor; IDA direct assay; IEA electronic annotation

Genes annotated directly (1):
- malZ (maltodextrin glucosidase): enables, IDA PMID:1918057; IEA; IBA

GO term: alpha-1,4-glucosidase activity
Catalysis of the hydrolysis of terminal, non-reducing alpha-(1->4)-linked alpha-D-glucose residues with release of alpha-D-glucose.
Identifier: GO:0004558
Parent terms: is a alpha-glucosidase activity
